RPL12P32 (Homo sapiens): relations recorded in curated interaction databases

RPL12P32 interacts with EWSR1 (BioGRID) [PMID 24999758].